Gene list: PMC6907053-3435901.f1.xlsx-Supplementary Table 1 Up genes-Unnamed 9
Species: Homo sapiens
Database: Enrichr library Rummagene signatures
Study: PMC6907053
Set type: gene sets mined from supplementary tables of open-access papers
Resource: https://rummagene.com/

Labelled up (179):
GALM, CSF1R, PAX6, APOC3, POLR2M, ITGB3, KRTAP1-3, GJD3, HRK, KRTAP1-4, LAMC3, FZD8, ACSL6, PMAIP1, ABCB1, NET1, PTHLH, ZMYND15, CSRP2, PCDHGA5, CYP3A5, SLMAP, HOPX, KIF1B, H3C13,
TLR2, CRYAB, TCEAL7, ABCB5, MTSS1, IGFL4, NLRP3, FGF7, H3C14, KRTAP1-5, IL4I1, ASB5, BMP6, KRTAP1-1, DIO2, ZUP1, DUSP26, NEU4, ZNF880, REEP2, XDH, OR5J2, ADAM20, PEBP4, BMP2,
CCDC3, PDLIM3, DMKN, RGS9, A2M, ENTPD2, ZNF316, VMO1, MT1X, H3C2, PIANP, ACAN, MYZAP, GATAD2B, FBXO32, NAA25, RXFP3, DPY19L4, CENPW, DPP4, SPEN, JUP, NPC1, TAFA4, CLIC3,
KCNE5, CLCN6, SZT2, ADGRG1, ANKRD34A, MAFB, ACKR5, SEMA5B, EPHB2, SLC20A2, FABP3, SHH, LRRN3, NEUROG1, SMIM17, KLHL30, MPPED2, IZUMO3, SORBS1, RAB33A, PTCRA, PTPRB, TRIM63, TMEM255B, SPOCD1,
CRYM, RSPO3, ADCY4, CFAP58, ISG20, PCSK9, CELA2B, SH2D5, TCF7, LRRTM4, WDR86, SYT12, MT2A, IL18R1, SLC14A1, NLRP10, CELA2A, SEL1L2, IGFL2, DIRAS1, PRL, ACTG2, IGFL3, SH3TC1, ZC3H12B,
LRRN4CL, RUBCNL, SLC7A8, PMEL, CELF2, MME, TAT, TNS1, KRT19, APBA1, MORN1, RNFT2, STRIP2, GPR62, GRIK2, TGM2, FGD5, PAOX, ETV1, FAXC, ABLIM2, GREM1, SLAMF7, CYP3A43, TMEM35A,
HSD17B2, IL21R, ERBB4, SCG5, CFAP74, ITGA7, HMBOX1, CNNM2, TSPAN10, HSPB3, CYRIA, PTPN22, ADAMTS19, STEAP3, BEND7, ZNF711, AGT, TMEM71, RAMP1, CAVIN4, GCOM1, VPS18, ARMC9, RASSF2, POLR2E,
SLC1A7, SYN2, PROM2, H3C15
